microRNA set: positive regulation of thymocyte apoptotic process (GO:0070245)
Species: Homo sapiens
Database: miEAA, GO Annotations indirect mature

microRNAs (152):
hsa-miR-106a-5p hsa-miR-106b-5p hsa-miR-10b-5p hsa-miR-1207-5p hsa-miR-1225-3p hsa-miR-1228-3p hsa-miR-1233-5p hsa-miR-1247-3p hsa-miR-1249-5p hsa-miR-125a-5p hsa-miR-125b-1-3p hsa-miR-125b-5p hsa-miR-1264 hsa-miR-1285-3p hsa-miR-1296-3p hsa-miR-149-3p hsa-miR-150-3p hsa-miR-150-5p hsa-miR-151a-5p hsa-miR-155-3p hsa-miR-15a-5p hsa-miR-16-5p hsa-miR-17-5p hsa-miR-1827 hsa-miR-185-5p
hsa-miR-186-5p hsa-miR-18a-5p hsa-miR-1909-3p hsa-miR-1910-3p hsa-miR-194-3p hsa-miR-1972 hsa-miR-19a-3p hsa-miR-19b-3p hsa-miR-200a-3p hsa-miR-20a-5p hsa-miR-2110 hsa-miR-214-3p hsa-miR-214-5p hsa-miR-218-5p hsa-miR-221-3p hsa-miR-222-3p hsa-miR-223-3p hsa-miR-24-3p hsa-miR-25-3p hsa-miR-26a-1-3p hsa-miR-27a-3p hsa-miR-28-3p hsa-miR-28-5p hsa-miR-300 hsa-miR-3065-5p
hsa-miR-30a-5p hsa-miR-30b-5p hsa-miR-30c-5p hsa-miR-30d-5p hsa-miR-30e-5p hsa-miR-3165 hsa-miR-324-5p hsa-miR-330-3p hsa-miR-335-5p hsa-miR-34a-5p hsa-miR-34b-3p hsa-miR-3529-3p hsa-miR-3612 hsa-miR-3614-5p hsa-miR-375-3p hsa-miR-377-3p hsa-miR-4271 hsa-miR-4276 hsa-miR-4286 hsa-miR-4306 hsa-miR-4327 hsa-miR-4434 hsa-miR-4510 hsa-miR-4516 hsa-miR-4531
hsa-miR-454-3p hsa-miR-455-3p hsa-miR-4644 hsa-miR-4649-3p hsa-miR-4650-5p hsa-miR-4651 hsa-miR-4682 hsa-miR-4697-3p hsa-miR-4722-5p hsa-miR-4725-3p hsa-miR-4728-5p hsa-miR-4736 hsa-miR-4763-3p hsa-miR-4768-3p hsa-miR-4795-5p hsa-miR-485-5p hsa-miR-491-5p hsa-miR-5003-5p hsa-miR-504-5p hsa-miR-505-5p hsa-miR-513b-3p hsa-miR-518c-3p hsa-miR-5193 hsa-miR-5196-3p hsa-miR-5197-5p
hsa-miR-5587-3p hsa-miR-5693 hsa-miR-5702 hsa-miR-5703 hsa-miR-605-5p hsa-miR-608 hsa-miR-612 hsa-miR-6127 hsa-miR-6129 hsa-miR-6130 hsa-miR-6133 hsa-miR-622 hsa-miR-638 hsa-miR-6499-3p hsa-miR-650 hsa-miR-6500-3p hsa-miR-6511a-5p hsa-miR-6516-5p hsa-miR-660-3p hsa-miR-663a hsa-miR-665 hsa-miR-6722-3p hsa-miR-6731-5p hsa-miR-6749-3p hsa-miR-6751-5p
hsa-miR-6752-5p hsa-miR-6756-5p hsa-miR-6760-5p hsa-miR-6766-5p hsa-miR-6778-5p hsa-miR-6780b-5p hsa-miR-6785-5p hsa-miR-6797-5p hsa-miR-6803-5p hsa-miR-6807-5p hsa-miR-6808-5p hsa-miR-6825-5p hsa-miR-6835-5p hsa-miR-6842-5p hsa-miR-6880-5p hsa-miR-6882-5p hsa-miR-6883-5p hsa-miR-6893-5p hsa-miR-7110-5p hsa-miR-7150 hsa-miR-7160-5p hsa-miR-8071 hsa-miR-8085 hsa-miR-92a-1-5p hsa-miR-92a-2-5p
hsa-miR-937-5p hsa-miR-940
